# Carney-Stratakis syndrome

Organism: Danio rerio
Source: Alliance of Genome Resources disease annotations
Evidence codes: IEA electronic annotation

A syndrome that is characterized by the presence of multicentric paragangliomas and multifocal gastrointestinal stromal sarcoma tumors.

Associated genes (4):
- sdhb (succinate dehydrogenase complex, subunit B, iron sulfur (Ip)): implicated via orthology, IEA based on SDHB (Hsa)
- sdhc (succinate dehydrogenase complex, subunit C, integral membrane protein): implicated via orthology, IEA based on SDHC (Hsa)
- sdhda (succinate dehydrogenase complex, subunit D, integral membrane protein a): implicated via orthology, IEA based on SDHD (Hsa)
- sdhdb (succinate dehydrogenase complex, subunit D, integral membrane protein b): implicated via orthology, IEA based on SDHD (Hsa)

Identifier: DOID:0080533
Synonyms: Carney dyad; gist-paraganglioma dyad; paraganglioma and gastric stromal sarcoma; paraganglioma and gastric stromal sarcoma syndrome; paraganglioma and gastrointestinal stromal tumor
Parent terms: is a autosomal dominant disease; is a paraganglioma; is a syndrome; is a gastrointestinal stromal tumor
